Compound: WAY-339773
Species: Homo sapiens
Database: Probes & Drugs

Targets (4):
- CHRNA3 (cholinergic receptor nicotinic alpha 3 subunit): cellular pActivity 4.81
- CHRNA4 (cholinergic receptor nicotinic alpha 4 subunit): cellular pActivity 4.87
- CHRNB2 (cholinergic receptor nicotinic beta 2 subunit): cellular pActivity 4.87
- CHRNB4 (cholinergic receptor nicotinic beta 4 subunit): cellular pActivity 4.81
